MLKL (Homo sapiens): relations recorded in curated interaction databases

MLKL interacts with AAR2 (BioGRID) [PMID 28515276]; ANAPC11 (IntAct/BioGRID) [PMID 21988832]; BRD1 (BioGRID) [PMID 31753913]; BRD2 (BioGRID) [PMID 31753913]; BRD4 (BioGRID) [PMID 31753913]; CASP8 (IntAct/BioGRID) [PMID 26496610]; CDK1 (IntAct/BioGRID) [PMID 21988832]; CECR2 (BioGRID) [PMID 31753913]; CFTR (IntAct) [PMID 36012204]; CUL3 (BioGRID) [PMID 35563538]; CYLD (BioGRID) [PMID 34999730]; EFTUD2 (BioGRID) [PMID 28515276]; GLG1 (IntAct/BioGRID) [PMID 26496610]; IMPDH2 (IntAct/BioGRID) [PMID 32707033]; ITCH (BioGRID) [PMID 34999730]; KCNK3 (IntAct) [PMID 36012204]; LRCH3 (IntAct/BioGRID) [PMID 26496610]; MRFAP1L1 (IntAct/BioGRID) [PMID 32707033]; MVB12B (BioGRID) [PMID 34999730]; NDUFB7 (IntAct/BioGRID) [PMID 21988832]; OBSCN (IntAct/BioGRID) [PMID 32707033]; PARP16 (IntAct/BioGRID) [PMID 26496610]; PBX2 (BIND) [PMID 14667819]; PITPNA (IntAct/BioGRID) [PMID 17353931]; PRKCZ (IntAct/BioGRID) [PMID 32707033].
MLKL interacts with PSMB1 (IntAct/BioGRID) [PMID 32296183]; RAD18 (IntAct/BioGRID) [PMID 21988832]; RETSAT (BioGRID) [PMID 36736316]; RIPK1 (BioGRID) [PMID 27560715]; RIPK3 (IntAct/DIP/BioGRID) [PMID 22265413, 22265414, 24316671, 27560715, 29883609, 30420664 and 2 more]; S100A10 (IntAct/BioGRID) [PMID 32296183]; SLC30A6 (BioGRID) [PMID 36736316]; SNW1 (IntAct/BioGRID) [PMID 20467437]; SP100 (BioGRID) [PMID 31753913]; SP110 (BioGRID) [PMID 31753913]; SRA1 (IntAct/BioGRID) [PMID 26496610]; STAMBP (BioGRID) [PMID 34999730]; STT3B (BioGRID) [PMID 36736316]; THOC3 (IntAct/BioGRID) [PMID 21988832]; TNF (BioGRID) [PMID 32968279]; TRAF2 (BioGRID) [PMID 25882049]; TRIM24 (BioGRID) [PMID 31753913]; TRIM33 (BioGRID) [PMID 31753913]; TRIM66 (BioGRID) [PMID 31753913]; TSG101 (BioGRID) [PMID 34999730]; USP2 (BioGRID) [PMID 34999730]; VPS28 (BioGRID) [PMID 34999730]; ZMYND8 (BioGRID) [PMID 31753913]; ZNF281 (IntAct/BioGRID) [PMID 26496610].